Disc-like vertebral bodies
Homo sapiens, Human Phenotype Ontology gene annotations

Identifier: HP:0004591
Parent terms: is a Abnormal vertebral body morphology

Genes with this phenotype in their diseases (1):
- COL2A1 (collagen type II alpha 1 chain): Torrance type platyspondylic dysplasia (OMIM:151210)
